negative regulation of telomere maintenance via recombination
Bos taurus, Gene Ontology annotations

Any process that stops, prevents, or reduces the frequency, rate or extent of a recombinational process involved in the maintenance of proper telomeric length.

Identifier: GO:0032208
Synonyms: down regulation of telomere maintenance via recombination; down-regulation of telomere maintenance via recombination; downregulation of telomere maintenance via recombination
Parent terms: is a negative regulation of telomere maintenance; is a regulation of telomere maintenance via recombination; is a negative regulation of mitotic recombination; is a negative regulation of DNA recombination at telomere
Regulates: negatively regulates telomere maintenance via recombination
Aspect: biological process
Evidence codes: IBA biological aspect of ancestor; IEA electronic annotation

Genes annotated directly (1):
- TERF2 (telomeric repeat binding factor 2): involved in, IBA; IEA
